# Charcot-Marie-Tooth Disease

Organism: Homo sapiens
Source: Harmonizome dataset HuGE Navigator Gene-Phenotype Associations
Set type: phenotype
Association: gene-phenotype associations by automated GWAS curation
Measurement: genetic association by text-mining

Genes (18):
- LMNA (lamin A/C)
- MTMR2 (myotubularin related protein 2)
- GJB1 (gap junction protein beta 1)
- KIF1B (kinesin family member 1B)
- LITAF (lipopolysaccharide induced TNF factor)
- PRPH (peripherin)
- PMP22 (peripheral myelin protein 22)
- MPZ (myelin protein zero)
- NDRG1 (N-myc downstream regulated 1)
- PRX (periaxin)
- GARS1 (glycyl-tRNA synthetase 1)
- HSPB1 (heat shock protein family B (small) member 1)
- NEFL (neurofilament light chain)
- MFN2 (mitofusin 2)
- KIF5A (kinesin family member 5A)
- SH3TC2 (SH3 domain and tetratricopeptide repeats 2)
- EGR2 (early growth response 2)
- ARHGEF10 (Rho guanine nucleotide exchange factor 10)
